# Flared metaphysis

Organism: Homo sapiens
Source: Enrichr library DisGeNET
Set type: genes associated with a disease
Resource: https://www.disgenet.org

Genes (26):
LIFR, TCIRG1, FGFR3, LBR, PTDSS1, COL2A1, TAPT1, RUNX2, ERCC1, DDRGK1, NANS, PEX7, DDR2, FLNA, SH3PXD2B, PTH1R, B3GALT6, NPR2, MMP13, RMRP, COL11A2, FAM111A, KIF22, PCNT, TRPV4,
GJA1
